# RNA secondary structure unwinding

Organism: Homo sapiens
Source: miEAA, miRPathDB GO Biological process mature

microRNAs (30):
hsa-miR-195-5p, hsa-miR-424-5p, hsa-miR-4526, hsa-miR-15a-5p, hsa-miR-548at-5p, hsa-miR-6838-5p, hsa-miR-93-3p, hsa-miR-4256, hsa-miR-99a-5p, hsa-miR-148b-3p, hsa-miR-3616-3p, hsa-miR-671-5p, hsa-miR-652-3p, hsa-miR-103a-3p, hsa-miR-3660, hsa-let-7b-5p, hsa-miR-624-3p, hsa-miR-21-5p, hsa-miR-15b-5p, hsa-miR-107, hsa-let-7a-5p, hsa-miR-19a-3p, hsa-miR-6730-3p, hsa-miR-126-5p, hsa-miR-95-5p,
hsa-miR-148a-3p, hsa-miR-152-3p, hsa-miR-505-5p, hsa-miR-497-5p, hsa-miR-25-3p
